GO term: cellular response to salt stress
Species: Sus scrofa
Database: Gene Ontology annotations
Description: Any process that results in a change in state or activity of a cell (in terms of movement, secretion, enzyme production, gene expression, etc.) as a result of a stimulus indicating an increase or decrease in the concentration of salt (particularly but not exclusively sodium and chloride ions) in the environment.
Identifier: GO:0071472
Synonyms: cellular response to ionic osmotic stress; cellular salinity response
Parent terms: is a response to salt stress; is a cellular response to osmotic stress
Child terms with annotated genes: cellular hyperosmotic salinity response (1)
Aspect: biological process
Evidence codes: IEA electronic annotation; ISS sequence or structural similarity

Genes annotated directly (2):
- AQP1 (aquaporin 1): involved in, IEA; ISS
- CAPN3 (calpain 3): involved in, ISS

Further genes annotated to more specific terms (1):
AKR1B1
